# Tonsil-L2-DZ-nonproliferative FOXP1hi

Organism: Homo sapiens
Source: Enrichr library Azimuth 2023
Set type: marker genes of a cell type
Resource: https://azimuth.hubmapconsortium.org/

Genes (9):
- CLIC4 (CLIC family member 4)
- FUCA1 (alpha-L-fucosidase 1)
- NOL9 (nucleolar protein 9)
- SLC2A5 (solute carrier family 2 member 5)
- STMN1 (stathmin 1)
- SYF2 (SYF2 pre-mRNA splicing factor)
- TAS1R1 (taste 1 receptor member 1)
- TAS1R3 (taste 1 receptor member 3)
- THAP3 (THAP domain containing 3)
